# GOBP_NEUROTRANSMITTER_RECEPTOR_LOCALIZATION_TO_POSTSYNAPTIC_SPECIALIZATION_MEMBRANE

Organism: Homo sapiens
Source: MSigDB 2026.2.Hs, GO biological process

neurotransmitter receptor localization to postsynaptic specialization membrane

Members (36):
C1QL2, TRAF6, DLG1, OLFM1, GHSR, ADAM10, GABARAP, IQSEC2, RAP1A, OGT, EPB41L3, MAP2K1, CACNG7, CACNG3, NETO2, NPTX1, CNIH3, HRAS, DAG1, GPHN, GIT1, LHFPL4, VPS26B, CACNG2, VWC2,
DLG4, RAPSN, GPC4, C1QL3, LGI1, ERBB2, DLG2, ERBB4, NETO1, GPC6, TMEM108

Exact source: GO:0099645
